Organism: Saccharomyces cerevisiae S288C
Source: Gene Ontology annotations
Aspect: biological process
Evidence codes: IMP mutant phenotype

Genes annotated directly (2):
- SPC2 (signal peptidase complex subunit SPC2): involved in, IMP PMID:32513868
- STE24 (zinc metalloprotease): involved in, IMP PMID:32513868

GO term: negative regulation of post-translational protein targeting to membrane, translocation
Any process that stops, prevents or reduces the frequency, rate or extent of posttranslational protein translocation through the ER membrane.
Identifier: GO:0120236
Synonyms: negative regulation of posttranslational endoplasmic reticulum membrane protein translocation; negative regulation of posttranslational protein targeting to membrane, translocation
Parent terms: is a negative regulation of transmembrane transport; is a negative regulation of intracellular protein transport; is a regulation of post-translational protein targeting to membrane, translocation
Regulates: negatively regulates post-translational protein targeting to membrane, translocation
